Organism: Homo sapiens
Source: ChEA3 tissue library, all tissues
Content: genes co-expressed with the factor in samples of this tissue

Co-expressed genes (300):
TMSB4XP4, CLCA1, ENO1P4, GPA33, PHGR1, CDX1, CLRN3, MYO1A, CDHR5, GUCA2A, LGALS4, MOGAT2, AOC1, GUCY2C, MEP1A, ZG16, BTNL3, KRT20, CDH17, MISP, TMIGD1, ENTPD8, CDX2, ISX, NHERF4,
PRR15L, SUMO2P4, AMN, CDHR2, SH3GL1P2, CD24P4, HSD11B2, TSPAN8, TUBB8P8, EPS8L3, CHP2, SLC6A19, DEFA6, SLC39A5, PTPRH, SLC5A1, BTNL8, SI, DYNLL1P3, MUC13, ACE2, CES2, DEFA5, ALDOB, XPNPEP2,
SLC13A2, PRAP1, PLS1, GBA3, DPEP1, SLC10A2, FABP2, GUCA2B, C11orf86, ARL6IP1P2, FAM3D, TM4SF20, HHLA2, APOBEC1, DMBT1, SDCBP2, ENPEP, HSPD1P11, RBP2, FUT3, PPP1R14D, SLC15A1, ACSL5, DGAT1, EPCAM,
ACE, SLC7A9, ITLN2, CPO, ADAMDEC1, FCGBP, CDC42EP5, DHRS11, B3GALT5, SLC26A3, PLA2G2A, HTR4, OLFM4, GS1-257G1.1, MEP1B, CCL25, SLC23A1, MUC17, TMEM253, SLC51B, SPINK4, FABP1, REG3A, CREB3L3, ANPEP,
CYP4F12, BAIAP2L2, ITLN1, USH1C, RETNLB, HNF4G, GNA11, RP11-383G10.1, RP11-133L14.2, RP11-15B24.5, CTD-2623N2.3, ZNF781, RP11-90O23.1, MTTP, NAALADL1, GS1-124K5.7, ASCL4, RP11-420A21.1, IGHA2, TMEM54, OVCH1, VIL1, ST6GALNAC1, TFF3, MUC3A,
LRRC66, FABP6, MALL, AKR7L, SNAPC5P1, CCL15-CCL14, HEPH, CLDN7, OLIG3, FGD6, SELENOP, ZNF37CP, REG4, RP11-700F16.2, APOA4, NR1I2, KHK, C17orf78, SLC5A12, NR1H4, HERC2P7, ADGRG7, CAPN5, SLC9A3, TUBAL3,
BCL2L15, UGT2B17, RP11-252A24.8, ALPI, CLPSL2, MALRD1, MYO7B, C1orf115, VILL, MTMR11, AC012513.4, RPL21P13, CLCA4, PRSS8, LYPD8, MGAM, MAOA, AKR7A3, FAM3B, OTUD7B, UGT2A3, ST14, ADTRP, SULT1B1, CLDN15,
PBLD, ZFP30, MYO1D, IL22RA1, B3GNT3, TMEM238L, GPR15LG, NXPE4, ATP5PDP1, GCNT3, INAVA, CTC-360J11.4, RP11-371E8.4, SLC5A9, TMEM82, GGT6, PLCB3, POF1B, SULT1A2, LRRC19, TRIM31, PIGR, PLB1, UNC5CL, TM6SF2,
AC060834.2, HKDC1, KCNJ13, CEACAM5, CTD-2315A10.1, HNRNPA1P53, MYH14, TRIM15, CUBN, CIPC, SOWAHA, PYY, IGHA1, PCK1, HNF4A, TJP3, NOS2, NLRP6, NBL1, RPL21P123, CACNG3, MGAM2, ATP8B1, CCDC68, PRR15,
SLC3A1, TDP2, SLC17A4, TMEM45B, ARHGEF16, RPL26P30, ERICH4, ZFP69B, SLC13A1, AC138649.1, PLEKHG6, GMDS, RPL21P122, CA7, UGT1A10, ANO9, CES3, RP11-77K12.7, HSPD1P16, RP1-281H8.3, NXPE1, SLC26A2, FAM185BP, CGN, TUBA1C,
ABHD17AP5, RP11-1094M14.7, MS4A12, SRP72P1, OTC, ABCG2, SLC46A3, SLC44A4, SACK1E, ATP10B, PCK2, HNRNPLP2, CCL11, SMPD3, OAT, CA4, PET100, KLF5, VDR, IGHV3-74, ADH1C, CYP2J2, CTD-2535L24.2, VIPR1, CEACAM1,
CYP2C18, SULT1A4, C19orf67, CASP5, MS4A10, ACADS, CFAP77, FXYD3, PSMD12, NDUFA5, FUT6, HPSE, LGALS2, TTLL13, NKAP, TREH, CLDN23, EPB41L4B, CLDN3, NAT2, SUMO4, TBX10, SLC16A2, CBLC, LNPK

Transcription factor: ATOH1 (atonal bHLH transcription factor 1)
